# androgen metabolic process

Organism: Danio rerio
Source: Gene Ontology annotations
Aspect: biological process
Evidence codes: IDA direct assay

The chemical reactions and pathways involving androgens, C19 steroid hormones that can stimulate the development of male sexual characteristics.

Genes annotated directly (1):
- hsd17b1 (hydroxysteroid 17-beta dehydrogenase 1): acts upstream of or within, IDA PMID:17467981

Further genes annotated to more specific terms (2):
- hsd17b2 (hydroxysteroid 17-beta dehydrogenase 2)
- vip (vasoactive intestinal peptide)

Identifier: GO:0008209
Synonyms: androgen metabolism
Parent terms: is a steroid metabolic process; is a hormone metabolic process
Child terms with annotated genes: androgen biosynthetic process (2)
